RBM22 (RNA binding motif protein 22)
Homo sapiens, TransmiR v3, ChIP-seq

Level 1: binding at a predicted promoter (78):
hsa-mir-10392, hsa-mir-10393, hsa-mir-10396a, hsa-mir-10396b, hsa-mir-10401, hsa-mir-106b, hsa-mir-107, hsa-mir-12136, hsa-mir-1244-1, hsa-mir-1248, hsa-mir-1255b-2, hsa-mir-1302-10, hsa-mir-1302-3, hsa-mir-150, hsa-mir-15b, hsa-mir-16-2, hsa-mir-1914, hsa-mir-1915, hsa-mir-219a-1, hsa-mir-25, hsa-mir-3128, hsa-mir-3133, hsa-mir-3137, hsa-mir-3138, hsa-mir-3143,
hsa-mir-3157, hsa-mir-3187, hsa-mir-3188, hsa-mir-3190, hsa-mir-3193, hsa-mir-3198-2, hsa-mir-339, hsa-mir-3648-1, hsa-mir-3648-2, hsa-mir-3658, hsa-mir-3675, hsa-mir-3680-2, hsa-mir-3691, hsa-mir-3912, hsa-mir-3917, hsa-mir-4503, hsa-mir-4521, hsa-mir-4638, hsa-mir-4669, hsa-mir-4699, hsa-mir-4726, hsa-mir-4734, hsa-mir-4738, hsa-mir-4779, hsa-mir-5188,
hsa-mir-5194, hsa-mir-548aw, hsa-mir-548e, hsa-mir-558, hsa-mir-5584, hsa-mir-5684, hsa-mir-5693, hsa-mir-607, hsa-mir-612, hsa-mir-6131, hsa-mir-6132, hsa-mir-616, hsa-mir-628, hsa-mir-647, hsa-mir-663a, hsa-mir-6724-1, hsa-mir-6724-2, hsa-mir-6724-3, hsa-mir-6724-4, hsa-mir-6751, hsa-mir-6757, hsa-mir-6840, hsa-mir-6857, hsa-mir-6859-2, hsa-mir-760,
hsa-mir-8076, hsa-mir-93, hsa-mir-9898

Level 2: binding at a promoter supported by high-throughput data (82):
- hsa-mir-4512
- hsa-mir-5094
- hsa-mir-6748
- hsa-mir-4263
- hsa-mir-30c-1
- hsa-mir-6801
- hsa-mir-6719
- hsa-mir-1539
- hsa-mir-6514
- hsa-mir-588
- hsa-mir-6835
- hsa-mir-7-1
- hsa-mir-1296
- hsa-mir-3680-1
- hsa-mir-5695
- hsa-mir-4485
- hsa-mir-6783
- hsa-mir-5697
- hsa-mir-4777
- hsa-mir-4666a
- hsa-mir-30b
- hsa-mir-30d
- hsa-mir-3189
- hsa-mir-3652
- hsa-mir-581
- hsa-mir-4653
- hsa-mir-4459
- hsa-mir-609
- hsa-mir-4706
- hsa-mir-6508
- hsa-mir-6125
- hsa-mir-4438
- hsa-mir-4751
- hsa-mir-636
- hsa-mir-324
- hsa-mir-92b
- hsa-mir-1304
- hsa-mir-18a
- hsa-mir-6831
- hsa-mir-30e
- hsa-mir-19b-1
- hsa-mir-301b
- hsa-mir-4727
- hsa-mir-20a
- hsa-mir-7111
- hsa-mir-92a-1
- hsa-let-7i
- hsa-mir-6079
- hsa-mir-3165
- hsa-mir-6515
- hsa-mir-3064
- hsa-mir-4498
- hsa-mir-6775
- hsa-mir-6741
- hsa-mir-6766
- hsa-mir-937
- hsa-mir-5009
- hsa-mir-6733
- hsa-mir-6866
- hsa-mir-4449
- hsa-mir-6877
- hsa-mir-6728
- hsa-mir-5047
- hsa-mir-4644
- hsa-mir-1180
- hsa-mir-3654
- hsa-mir-4730
- hsa-mir-320a
- hsa-mir-1181
- hsa-mir-3614
- hsa-mir-593
- hsa-mir-19a
- hsa-mir-17
- hsa-mir-4639
- hsa-mir-762
- hsa-mir-4761
- hsa-mir-130b
- hsa-mir-1292
- hsa-mir-3136
- hsa-mir-6859-3
- hsa-mir-4651
- hsa-mir-5089
